Organism: Drosophila melanogaster
Source: FlyBase phenotype annotations (phenotypic class, or the anatomical structure affected)

Genes whose perturbation gives this phenotype (13):
- Sec61alpha (Sec61 alpha subunit): Sec61α<1> PMID:20112345
- slam (slow as molasses): slam<unspecified> PMID:12135929
- cv-c (crossveinless c): cv-c<M62> PMID:15843408
- Rbf (Retinoblastoma-family protein): Rbf<14> PMID:17676643
- Hakai (hakai): Hakai<1> (germline clone) PMID:19682089
- loco (locomotion defects): loco<371> PMID:11731228
- Myo31DF (Myosin 31DF): Myo31DF<souther> PMID:16598258; Myo31DF<souther> PMID:18836316; Myo31DF<L152> PMID:16598258; 1 more
- CycD (Cyclin D): CycD<2> PMID:15514060; CycD<1> PMID:15514060
- LanB1 (LanB1): LanB1<1B1> PMID:19906841
- e(y)3 (enhancer of yellow 3): e(y)3<EMSl> PMID:15616585
- Syx1A (Syntaxin 1A): Syx1A<Δ229> PMID:11717347
- shd (shade): shd<2> PMID:14610274; shd<1> PMID:14610274; shd<3> PMID:14610274
- rhea (rhea): rhea<2> PMID:12408808

Further genes annotated to more specific terms (78):
- RhoGEF2 (Rho guanine nucleotide exchange factor 2)
- cnk (connector enhancer of ksr)
- sfl (sulfateless)
- Delta (delta)
- usp (ultraspiracle)
- Kr (Kruppel)
- shn (schnurri)
- eve (even skipped)
- sns (sticks and stones)
- sls (sallimus)
- zip (zipper)
- mor (moira)
- mib2 (mind bomb 2)
- foi (fear-of-intimacy)
- Pcl (Polycomblike)
- lmd (lame duck)
- stumps (stumps)
- sad (shadow)
- mbc (myoblast city)
- trk (trunk)
- SoxN (SoxNeuro)
- hkb (huckebein)
- cta (concertina)
- thr (three rows)
- sgl (sugarless)
- wb (wing blister)
- pygo (pygopus)
- opa (odd paired)
- Egfr (Epidermal growth factor receptor)
- esc (extra sexcombs)
- rols (rolling pebbles)
- tin (tinman)
- tsh (teashirt)
- twi (twist)
- gbb (glass bottom boat)
- wal (walrus)
- smog (smog)
- raw (raw)
- barr (barren)
- Antp (Antennapedia)
- sna (snail)
- tor (torso)
- Eip75B (Ecdysone-induced protein 75B)
- dpp (decapentaplegic)
- if (inflated)
- vn (vein)
- arm (armadillo)
- arr (arrow)
- La (La autoantigen-like)
- dsh (dishevelled)
- Ggamma1 (G protein gamma subunit 1)
- Med (Medea)
- EcR (Ecdysone receptor)
- mew (multiple edematous wings)
- emc (extra macrochaetae)
- bin (biniou)
- fog (folded gastrulation)
- wg (wingless)
- Pc (Polycomb)
- abd-A (abdominal A)
- FoxK (Forkhead box K)
- trx (trithorax)
- fand (fandango)
- byn (brachyenteron)
- hh (hedgehog)
- neur (neuralized)
- sax (saxophone)
- rib (ribbon)
- pnt (pointed)
- Mef2 (Myocyte enhancer factor 2)
- Itpr (Inositol 1,4,5,-trisphosphate receptor)
- fkh (fork head)
- Gbeta13F (G protein beta subunit 13F)
- mys (myospheroid)
- sgg (shaggy)
- LanB2 (Laminin B2)
- nej (nejire)
- tkv (thickveins)

Phenotype: embryonic/larval midgut primordium
A primordium that is a progenitor of all or part of the embryonic/larval midgut.
Identifier: FBbt:00005624
Parent terms: is a developing embryonic structure; is a midgut primordium; part of presumptive embryonic/larval digestive system
Child terms with annotated genes: anterior midgut primordium (10); midgut interstitial cell primordium (1); fused midgut primordium (71); posterior fused midgut primordium (4); gastric caecum primordium (6); somatic cell of embryonic/larval midgut primordium (5); posterior midgut primordium (9)
